# muscle cell of abdominal 8 ventral transverse muscle 1

Organism: Drosophila melanogaster
Source: Alliance of Genome Resources curated wild-type expression

Any muscle cell (FBbt:00005074) that is part of some abdominal 8 ventral transverse muscle 1 (FBbt:00058766).

Genes expressed here (1):
- kn (knot): (embryonic stage 16, in situ reporter) PMID:10068642

Identifier: FBbt:00000966
Synonyms: A8 VT1 cell
Parent terms: is a abdominal 8 ventral transverse muscle cell; is a muscle cell of ventral transverse muscle 1; part of abdominal 8 ventral transverse muscle 1
